Organism: Homo sapiens
Source: Enrichr library Rummagene signatures
Set type: gene sets mined from supplementary tables of open-access papers
Resource: https://rummagene.com/

Labelled up (21):
PRUNE2, SCD, ING2, NPTX2, ZFP36L2, TIMP2, FGD4, G6PC2, PIPOX, ITPR3, PLCB4, GSN, TFF3, SYT7, ADCYAP1, BMP5, ANTXR1, SHISAL2B, ANO5, BHLHE41, MIS18A

Gene set: PMC7471622-mmc5.xlsx-up With Age NB adult-Table S5 Related To Figure 1D Lists Of Gene Sets That Were Found Up And Down Regulated During Beta Cell Maturation
Study: PMC7471622
